Organism: Homo sapiens
Source: Enrichr library Rummagene signatures
Set type: gene sets mined from supplementary tables of open-access papers
Resource: https://rummagene.com/

Labelled up (45):
NCAPD2, KIF4B, CENPP, CKAP2, PRC1, KIF4A, CBFB, FANCI, PKMYT1, ANLN, SPAG5, FEN1, UHRF1, SYNCRIP, CCNE1, RACGAP1, CCNA2, SHCBP1, RAD51, CDCA3, INCENP, DEPDC1B, NUF2, CDC20, TTK,
KNL1, NEK2, GALE, RRM2, DTL, HASPIN, UBE2S, CDC45, MYBL2, AURKA, CENPA, DCK, BUB1B, TPX2, DLGAP5, CHAF1B, CCNB2, CEL, FOXM1, TK1

Gene set: PMC3991658-pone.0095481.s004.docx-0-UP-REGULATED GENES N 450
Study: PMC3991658
